Relations of Homo sapiens SNX24 in MSigDB transcription factor motif sets, through Pathway Commons

SNX24 has its expression controlled by NHLH1.